deltanp63
Homo sapiens, Harmonizome dataset GeneRIF Biological Term Annotations

Set type: biological term
Association: gene-biological term associations from literature-supported statements describing functions of genes
Measurement: association by literature curation

Genes (35):
BRCA1, CDKN1A, CHUK, CLDN4, CSNK2A1, CTNNB1, DEK, DELEC1, DGCR8, ELAVL1, FANCD2, FZD7, GSK3B, HDAC2, KRT14, KRT5, LEF1, MECOM, MIR203A, NFKB1, PDPN, RACK1, RELA, RUNX1, S100A2,
SMAD2, STAT3, STXBP4, TBXT, TGFB1, TP53, TP63, TP73, WWP1, YAP1
